# Familial Basilar Migraine

Organism: Rattus norvegicus
Source: Rat Genome Database disease ontology annotations
Evidence codes: ISO sequence orthology

Genes annotated directly (1):
- Atp1a2 (ATPase Na+/K+ transporting subunit alpha 2): ISO from ClinVar PMID:16344534

Identifier: DOID:9005462
Parent terms: is a migraine
